atypical teratoid rhabdoid tumor
Mus musculus, Alliance of Genome Resources disease annotations

A brain cancer that is usually located in the brain, but can occur anywhere in the central nervous system.

Identifier: DOID:2129
Synonyms: ATRT; atypical teratoid/rhabdoid tumour; atypical teratoid tumor; rhabdoid tumor of the CNS; rhabdoid tumour of the CNS
Parent terms: is a brain cancer; is a teratoma; is a rhabdoid cancer
Evidence codes: IEA electronic annotation; TAS traceable author statement

Associated genes (2):
- Smarcb1 (SWI/SNF related BAF chromatin remodeling complex subunit B1): implicated, TAS (Smarcb1<tm1Sho>) PMID:17409406; TAS (Smarcb1<tm1Gvk>) PMID:16099835 | implicated via orthology, IEA based on Snr1 (Dme)
- Gpc3 (glypican 3): marker via orthology, IEA based on GPC3 (Hsa)
